Organism: Homo sapiens
Source: ChEA3, literature ChIP-seq library
Content: genes bound by the factor in one published ChIP-seq study

Putative targets (192):
AARS1, ABAT, ACADM, ACADVL, AJUBA, ALDH5A1, ANP32E, ANTXR1, APOE, ARHGEF2, ARHGEF26, ARID3B, ARL6IP4, ARL6IP6, ARMCX3, ATF3, ATP2B4, ATP2C1, BHLHE41, BICD1, BTRC, CALU, CBR4, CCND2, CCNI,
CD99L2, CDC37L1, CDK19, CENPF, CHD3, CLCN5, CLEC11A, COG5, COL1A1, CSNK1G1, CTCFL, CTSB, CXCR4, CYB5D1, DACT1, DCLRE1A, DDIT3, DKK2, DLC1, DLX5, DNAJC16, DNAJC5, DUSP16, DUSP5, DUSP6,
DYNC2LI1, EEF1A1, EFNA1, EGR2, ELL2, ENPP4, ETFB, ETV5, FAM131B, FAM13A, FAM43B, FAM89A, FBXO16, FCHSD2, FKBP14, FSTL1, FXR1, GABARAPL1, GABRA2, GFRA2, GNAI3, GPSM3, GTF2IRD2, HBA2, HBQ1,
HMCN1, HOMER1, HOXA9, HSPA1A, IFRD1, IGF2BP1, IGSF9, INSM1, IQGAP2, ITGB1, ITSN1, JUN, KCNE3, KMT2E, LEF1, LIG4, LOX, LRCH2, LRRC59, LYPD1, MAOA, MAPKAPK2, MARCKS, MAT2B, METTL16,
MIR22HG, MORF4L2, MPPE1, MSMO1, MYLK, NABP1, NAT9, NAV1, NEBL, NES, NHLRC2, NLK, NOTCH2, NRG1, NRP1, NUCKS1, NUDT4, NUTF2, P4HA2, PAG1, PAX3, PCNA, PDCD11, PICALM, PID1,
PLEKHA8, PNRC2, PODXL, POLR1D, POU3F2, PPP3CB, PRAME, PRRX1, PTGR2, PTPRG, RAB2B, RAB3B, RASSF5, RBFOX2, RBM24, RGMB, RHOBTB3, RNF145, ROBO2, RRAS2, RRM2, RYBP, S100A13, SATB2, SEC24D,
SERF1A, SFXN3, SGK3, SHMT2, SIX1, SLC2A3, SLC3A2, SLC9D1, SMAD1, SMOX, SNAP25, SPA17, SSBP2, ST8SIA4, STARD4, STAT3, STUB1, STX6, TACC1, TBL1X, TCF4, TENT5A, TFAP2A, TMEFF2, TMEM59,
TMEM69, TMEM79, TMSB15A, TPM3, TRERF1, TRPM4, TSC22D3, UBQLN1, USP13, VCAN, VCF1, WDR26, WT1, WWTR1, ZNF33A, ZNF354A, ZNF462

Experiment (factor, PMID, method, cell type, species): WT1 19549856 CHIPCHIP WILMSTUMORDERIVEDCCG99 11
